Relations of Homo sapiens PCDH7 in curated interaction databases, through Pathway Commons

PCDH7 interacts with AARS1 (BioGRID) [PMID 36762613]; ABCG2 (IntAct/BioGRID) [PMID 26496610]; ACSL3 (BioGRID) [PMID 36762613]; ACTN1 (BioGRID) [PMID 36762613]; ADAMTS13 (BioGRID) [PMID 33961781]; AFDN (BioGRID) [PMID 34079125]; AHNAK (BioGRID) [PMID 36762613]; AKR1B1 (BioGRID) [PMID 36762613]; ALDOA (BioGRID) [PMID 36762613]; ANXA1 (BioGRID) [PMID 36762613]; ANXA2 (BioGRID) [PMID 36762613]; ANXA5 (BioGRID) [PMID 36762613]; ARF6 (BioGRID) [PMID 34079125, 35844135]; ARL11 (BioGRID) [PMID 35844135]; ARL14 (BioGRID) [PMID 35844135]; ARL15 (BioGRID) [PMID 35844135]; ARL5A (BioGRID) [PMID 35844135]; ASS1 (BioGRID) [PMID 36762613]; C11orf52 (BioGRID) [PMID 34079125]; C2CD4B (BioGRID) [PMID 33961781]; CALM1 (BioGRID) [PMID 36762613]; CALM2 (BioGRID) [PMID 36762613]; CALM3 (BioGRID) [PMID 36762613]; CALR (BioGRID) [PMID 36762613]; CAPZA1 (IntAct/BioGRID) [PMID 26496610].
PCDH7 interacts with CAPZA2 (IntAct/BioGRID) [PMID 26496610]; CAV1 (BioGRID) [PMID 34079125]; CC2D1B (BioGRID) [PMID 33961781]; CCDC6 (BioGRID) [PMID 32062451]; CCT2 (BioGRID) [PMID 36762613]; CCT3 (BioGRID) [PMID 36762613]; CCT4 (BioGRID) [PMID 36762613]; CCT5 (BioGRID) [PMID 36762613]; CCT6A (BioGRID) [PMID 36762613]; CCT8 (BioGRID) [PMID 36762613]; CDC42 (BioGRID) [PMID 31871319]; CEP350 (IntAct/BioGRID) [PMID 26496610]; CFL1 (BioGRID) [PMID 36762613]; CFTR (IntAct) [PMID 36012204]; CHP2 (BioGRID) [PMID 33961781]; CKB (BioGRID) [PMID 36762613]; CLTC (BioGRID) [PMID 36762613]; CMSS1 (IntAct/BioGRID) [PMID 26186194, 28514442, 33961781]; CSTL1 (BioGRID) [PMID 33961781]; CTDSPL (BioGRID) [PMID 27880917]; CTTN (BioGRID) [PMID 36762613]; CYBRD1 (IntAct/BioGRID) [PMID 26496610]; DARS1 (BioGRID) [PMID 36762613]; DCDC1 (BioGRID) [PMID 33961781]; DDR2 (IntAct/BioGRID) [PMID 35384245].
PCDH7 interacts with DDX21 (BioGRID) [PMID 36762613]; DDX28 (BioGRID) [PMID 22939629]; DDX39A (BioGRID) [PMID 26186194, 36762613]; DDX39B (BioGRID) [PMID 36762613]; DDX3X (BioGRID) [PMID 36762613]; DDX46 (BioGRID) [PMID 36762613]; DHX9 (BioGRID) [PMID 36762613]; DIRAS3 (BioGRID) [PMID 34079125]; DKKL1 (IntAct/BioGRID) [PMID 28514442, 33961781]; DNAJA1 (BioGRID) [PMID 36762613]; DNAJC12 (BioGRID) [PMID 33957083]; DNAJC5 (BioGRID) [PMID 33957083]; DPP4 (BioGRID) [PMID 34709727]; DTWD2 (BioGRID) [PMID 26186194]; EBAG9 (BioGRID) [PMID 34079125]; EEF1G (BioGRID) [PMID 36762613]; EEF2 (BioGRID) [PMID 36762613]; EIF2S1 (BioGRID) [PMID 36762613]; EIF2S3 (BioGRID) [PMID 36762613]; EIF4B (BioGRID) [PMID 36762613]; EIF4G1 (BioGRID) [PMID 36762613]; EIF5A (BioGRID) [PMID 36762613]; ENO1 (BioGRID) [PMID 36762613]; EPB41L4A (BioGRID) [PMID 34079125]; EZR (BioGRID) [PMID 36762613].
PCDH7 interacts with FASN (BioGRID) [PMID 36762613]; FCGR1A (IntAct/BioGRID) [PMID 28514442, 33961781]; FCGRT (IntAct/BioGRID) [PMID 28514442]; FGFR1 (IntAct/BioGRID) [PMID 35384245]; FGFR4 (IntAct/BioGRID) [PMID 35384245]; FKBP4 (BioGRID) [PMID 36762613]; FLNA (BioGRID) [PMID 36762613]; FLRT1 (IntAct/BioGRID) [PMID 28514442, 33961781]; FSCN1 (BioGRID) [PMID 36762613]; FUBP1 (BioGRID) [PMID 36762613]; GANAB (BioGRID) [PMID 36762613]; GDI2 (BioGRID) [PMID 36762613]; GJA1 (BioGRID) [PMID 34079125]; GJD3 (BioGRID) [PMID 34079125]; GLDC (BioGRID) [PMID 34244482]; GOLT1B (IntAct/BioGRID) [PMID 26496610]; GPI (BioGRID) [PMID 36762613]; H2AC20 (BioGRID) [PMID 36762613]; HNRNPA1 (BioGRID) [PMID 36762613]; HNRNPA2B1 (BioGRID) [PMID 36762613]; HNRNPD (BioGRID) [PMID 36762613]; HNRNPH1 (BioGRID) [PMID 36762613]; HNRNPK (BioGRID) [PMID 36762613]; HNRNPU (BioGRID) [PMID 22939629]; HRAS (IntAct/BioGRID) [PMID 30194290, 30639242].
PCDH7 interacts with HSD17B10 (BioGRID) [PMID 36762613]; HSP90AA1 (BioGRID) [PMID 36762613]; HSP90AB1 (BioGRID) [PMID 36762613]; HSP90B1 (BioGRID) [PMID 36762613]; HSPA1A (BioGRID) [PMID 36762613]; HSPA1B (BioGRID) [PMID 36762613]; HSPA4 (BioGRID) [PMID 36762613]; HSPA5 (BioGRID) [PMID 36762613]; HSPA7 (BioGRID) [PMID 36762613]; HSPA8 (BioGRID) [PMID 36762613]; HSPA9 (BioGRID) [PMID 36762613]; HSPD1 (BioGRID) [PMID 36762613]; HSPE1 (BioGRID) [PMID 36762613]; HUS1B (IntAct/BioGRID) [PMID 28514442, 33961781]; IFITM1 (BioGRID) [PMID 34709727]; IFITM3 (BioGRID) [PMID 34709727]; KCNJ2 (IntAct) [PMID 32541000]; KCNK3 (IntAct) [PMID 36012204]; KHSRP (BioGRID) [PMID 36762613]; KLK5 (IntAct/BioGRID) [PMID 26186194, 28514442, 33961781]; KPNB1 (BioGRID) [PMID 36762613]; KRAS (IntAct/BioGRID) [PMID 30194290, 30639242, 34079125]; KRT1 (BioGRID) [PMID 36762613]; KRT17 (BioGRID) [PMID 36762613]; KRT18 (BioGRID) [PMID 36762613].
PCDH7 interacts with KRT6B (BioGRID) [PMID 36762613]; KRT8 (BioGRID) [PMID 36762613]; LAG3 (BioGRID) [PMID 33961781]; LAMP1 (BioGRID) [PMID 34079125]; LAMP2 (BioGRID) [PMID 34079125]; LAMP3 (BioGRID) [PMID 34079125]; LAMTOR1 (BioGRID) [PMID 34079125]; LDHA (BioGRID) [PMID 36762613]; LDHB (BioGRID) [PMID 36762613]; LMNA (BioGRID) [PMID 36762613]; LTK (IntAct/BioGRID) [PMID 35384245]; LYN (BioGRID) [PMID 34079125]; MAPT (IntAct) [PMID 35063084]; MARCKS (BioGRID) [PMID 34079125]; MARCKSL1 (BioGRID) [PMID 22939629]; MCCC1 (BioGRID) [PMID 36762613]; MDH1 (BioGRID) [PMID 36762613]; MET (IntAct/BioGRID) [PMID 35384245]; MSN (BioGRID) [PMID 36762613]; MTDH (BioGRID) [PMID 22199357]; MYH9 (BioGRID) [PMID 36762613]; MYL6 (BioGRID) [PMID 36762613]; NCL (BioGRID) [PMID 36762613]; NME1 (BioGRID) [PMID 36762613]; NONO (BioGRID) [PMID 36762613].
PCDH7 interacts with NOTCH2 (BioGRID) [PMID 36762613]; NPM1 (BioGRID) [PMID 36762613]; NRAS (IntAct) [PMID 30194290]; NSUN2 (BioGRID) [PMID 36762613]; NT5E (BioGRID) [PMID 22939629]; NUP210P1 (BioGRID) [PMID 33961781]; NXPH2 (IntAct/BioGRID) [PMID 26186194, 28514442, 33961781]; OCLN (BioGRID) [PMID 34079125]; P4HB (BioGRID) [PMID 36762613]; PA2G4 (BioGRID) [PMID 36762613]; PABPC1 (BioGRID) [PMID 36762613]; PARK7 (BioGRID) [PMID 36762613]; PC (BioGRID) [PMID 36762613]; PCCA (BioGRID) [PMID 36762613]; PCDH12 (IntAct/BioGRID) [PMID 28514442, 33961781]; PCDH20 (IntAct/BioGRID) [PMID 28514442, 33961781]; PCDHGB1 (IntAct/BioGRID) [PMID 28514442, 33961781]; PCM1 (BioGRID) [PMID 32062451]; PCNA (BioGRID) [PMID 36762613]; PDGFRB (IntAct/BioGRID) [PMID 35384245]; PDIA3 (BioGRID) [PMID 36762613]; PGK1 (BioGRID) [PMID 36762613]; PHB1 (BioGRID) [PMID 36762613]; PKM (BioGRID) [PMID 36762613]; PLEC (BioGRID) [PMID 36762613].
PCDH7 interacts with PNP (BioGRID) [PMID 36762613]; PPP1CA (HPRD) [PMID 10571067]; PPP2R1A (BioGRID) [PMID 36762613]; PRDX1 (BioGRID) [PMID 36762613]; PRDX2 (BioGRID) [PMID 36762613]; PRDX6 (BioGRID) [PMID 36762613]; PSAP (BioGRID) [PMID 36762613]; PSMD5 (IntAct/BioGRID) [PMID 26496610]; PTBP1 (BioGRID) [PMID 36762613]; PTPN11 (IntAct) [PMID 35384245]; PTPRA (BioGRID) [PMID 32062451]; RAB11A (BioGRID) [PMID 34079125]; RAB2A (BioGRID) [PMID 34079125]; RAB35 (BioGRID) [PMID 34079125]; RAB7A (BioGRID) [PMID 34432599]; RAC1 (BioGRID) [PMID 31871319]; RAC2 (BioGRID) [PMID 31871319]; RAC3 (BioGRID) [PMID 31871319]; RACK1 (BioGRID) [PMID 36762613]; RAF1 (IntAct/BioGRID) [PMID 26496610]; RARA (BioGRID) [PMID 36762613]; RBPJL (BioGRID) [PMID 33961781]; RDX (BioGRID) [PMID 36762613]; REEP1 (BioGRID) [PMID 36762613]; RET (BioGRID) [PMID 32062451].
PCDH7 interacts with RHOA (BioGRID) [PMID 31871319]; RHOB (BioGRID) [PMID 31871319, 34079125]; RHOC (BioGRID) [PMID 31871319]; RHOD (BioGRID) [PMID 31871319]; RHOF (BioGRID) [PMID 31871319]; RHOH (BioGRID) [PMID 31871319]; RHOJ (BioGRID) [PMID 31871319]; RHOQ (BioGRID) [PMID 31871319]; RHOU (BioGRID) [PMID 31871319]; RND1 (BioGRID) [PMID 31871319]; RND2 (BioGRID) [PMID 31871319]; RND3 (BioGRID) [PMID 31871319]; RNF113A (IntAct/BioGRID) [PMID 26496610]; RPL10 (BioGRID) [PMID 36762613]; RPL18A (BioGRID) [PMID 36762613]; RPL23A (BioGRID) [PMID 36762613]; RPL3 (BioGRID) [PMID 36762613]; RPL35A (BioGRID) [PMID 36762613]; RPL36AL (BioGRID) [PMID 36762613]; RPL5 (BioGRID) [PMID 36762613]; RPL8 (BioGRID) [PMID 36762613]; RPL9 (BioGRID) [PMID 36762613]; RPL9P7 (BioGRID) [PMID 36762613]; RPL9P8 (BioGRID) [PMID 36762613]; RPLP0 (BioGRID) [PMID 36762613].
PCDH7 interacts with RPS14P3 (BioGRID) [PMID 33961781]; RPS18 (BioGRID) [PMID 36762613]; RPS24 (BioGRID) [PMID 36762613]; RPS27A (BioGRID) [PMID 36762613]; RPS3 (BioGRID) [PMID 36762613]; RPS7 (BioGRID) [PMID 36762613]; RPS8 (BioGRID) [PMID 36762613]; RRM2 (IntAct/BioGRID) [PMID 26186194, 28514442, 33961781]; RYK (IntAct/BioGRID) [PMID 21875946, 33961781, 35384245]; S100A11 (BioGRID) [PMID 36762613]; SAR1B (BioGRID) [PMID 35844135]; SFN (BioGRID) [PMID 36762613]; SFPQ (BioGRID) [PMID 36762613]; SIRT6 (IntAct/BioGRID) [PMID 28514442]; SLC25A1 (BioGRID) [PMID 36762613]; SLC25A5 (BioGRID) [PMID 36762613]; SLC25A6 (BioGRID) [PMID 36762613]; SLC3A2 (BioGRID) [PMID 36762613]; SP1 (IntAct/BioGRID) [PMID 35140242]; SP7 (IntAct/BioGRID) [PMID 35140242]; SPSB4 (BioGRID) [PMID 33961781]; STIP1 (BioGRID) [PMID 36762613]; STOM (BioGRID) [PMID 36762613]; STRAP (BioGRID) [PMID 36762613]; STX4 (BioGRID) [PMID 34079125].
PCDH7 interacts with STX6 (BioGRID) [PMID 34079125]; STX7 (BioGRID) [PMID 34079125]; SYNCRIP (IntAct/BioGRID) [PMID 26496610]; TACC3 (IntAct/BioGRID) [PMID 26496610]; TAGLN2 (BioGRID) [PMID 36762613]; TALDO1 (BioGRID) [PMID 36762613]; TARS1 (BioGRID) [PMID 36762613]; TCP1 (BioGRID) [PMID 36762613]; TFRC (BioGRID) [PMID 36762613]; TGOLN2 (BioGRID) [PMID 35696571]; TKT (BioGRID) [PMID 36762613]; TMEM17 (IntAct/BioGRID) [PMID 26638075]; TMEM30B (IntAct/BioGRID) [PMID 28514442, 33961781]; TMPRSS11B (BioGRID) [PMID 34709727]; TNF (BioGRID) [PMID 26186194]; TPI1 (BioGRID) [PMID 36762613]; TPM4 (BioGRID) [PMID 36762613]; TUBA1B (BioGRID) [PMID 36762613]; TUBB (BioGRID) [PMID 36762613]; TUBB3 (BioGRID) [PMID 36762613]; TUBB4B (BioGRID) [PMID 36762613]; TUT7 (IntAct/BioGRID) [PMID 26496610]; TXNDC5 (BioGRID) [PMID 36762613]; UBA1 (BioGRID) [PMID 36762613]; UCN3 (BioGRID) [PMID 33961781].
PCDH7 interacts with VCP (BioGRID) [PMID 36762613]; VDAC1 (BioGRID) [PMID 36762613]; VIM (BioGRID) [PMID 36762613]; VIRMA (BioGRID) [PMID 29507755]; XAGE1A (IntAct/BioGRID) [PMID 28514442]; XAGE1B (IntAct/BioGRID) [PMID 28514442]; XRCC5 (IntAct/BioGRID) [PMID 26496610, 36762613]; YBX1 (BioGRID) [PMID 36762613]; YWHAE (BioGRID) [PMID 36762613]; YWHAG (IntAct/BioGRID) [PMID 36762613, 36931259]; YWHAQ (BioGRID) [PMID 36762613]; YWHAZ (BioGRID) [PMID 36762613]; ZC3HAV1 (BioGRID) [PMID 36762613]; ZDHHC5 (BioGRID) [PMID 36762613]; ZFPL1 (BioGRID) [PMID 34079125]; ZRANB1 (BioGRID) [PMID 35944360].